Organism: Mus musculus
Source: miEAA, miRTarBase mature

microRNAs (2):
mmu-miR-17-5p mmu-miR-223-3p

microRNA set: Nefh
